Organism: Mus musculus
Source: miEAA, miRBase Seed family mature

microRNAs (1):
- mmu-miR-7213-3p

microRNA set: ACCUCAA
